Yaba monkey tumor virus double-strand RNA-binding protein
Homo sapiens, Enrichr library Virus-Host PPI P-HIPSTer 2020

Set type: human proteins that interact, or are predicted to interact, with a virus or viral protein
Resource: http://phipster.org/

Genes (77):
- ADAR (adenosine deaminase RNA specific)
- APP (amyloid beta precursor protein)
- ARRB2 (arrestin beta 2)
- BAG3 (BAG cochaperone 3)
- BAG6 (BAG cochaperone 6)
- BRCA1 (BRCA1 DNA repair associated)
- BRD4 (bromodomain containing 4)
- CAND1 (cullin associated and neddylation dissociated 1)
- CCNT1 (cyclin T1)
- CD8A (CD8 subunit alpha)
- CDK2 (cyclin dependent kinase 2)
- COPS7B (COP9 signalosome subunit 7B)
- CSNK2A1 (casein kinase 2 alpha 1)
- CUL1 (cullin 1)
- CUL2 (cullin 2)
- CUL3 (cullin 3)
- CUL4A (cullin 4A)
- DCUN1D1 (defective in cullin neddylation 1 domain containing 1)
- DCUN1D2 (defective in cullin neddylation 1 domain containing 2)
- DHX9 (DExH-box helicase 9)
- DTX1 (deltex E3 ubiquitin ligase 1)
- DYRK1B (dual specificity tyrosine phosphorylation regulated kinase 1B)
- E2F1 (E2F transcription factor 1)
- E2F3 (E2F transcription factor 3)
- E2F4 (E2F transcription factor 4)
- EGFR (epidermal growth factor receptor)
- ELAVL1 (ELAV like RNA binding protein 1)
- EP300 (EP300 lysine acetyltransferase)
- EZR (ezrin)
- FASLG (Fas ligand)
- FN1 (fibronectin 1)
- GRB2 (growth factor receptor bound protein 2)
- H1-2 (H1.2 linker histone, cluster member)
- HSP90AB1 (heat shock protein 90 alpha family class B member 1)
- HSPA4 (heat shock protein family A (Hsp70) member 4)
- HSPA5 (heat shock protein family A (Hsp70) member 5)
- HSPA8 (heat shock protein family A (Hsp70) member 8)
- HTT (huntingtin)
- ILF3 (interleukin enhancer binding factor 3)
- IRS4 (insulin receptor substrate 4)
- ITCH (itchy E3 ubiquitin protein ligase)
- ITGA4 (integrin subunit alpha 4)
- MRPL44 (mitochondrial ribosomal protein L44)
- MSN (moesin)
- NPM1 (nucleophosmin 1)
- PML (PML nuclear body scaffold)
- PRKRA (protein activator of interferon induced protein kinase EIF2AK2)
- RAD21 (RAD21 cohesin complex component)
- RAD23B (RAD23 nucleotide excision repair protein B)
- RBM27 (RNA binding motif protein 27)
- RERE (arginine-glutamic acid dipeptide repeats)
- RIOK2 (RIO kinase 2)
- SFN (stratifin)
- SNF8 (SNF8 subunit of ESCRT-II)
- SQSTM1 (sequestosome 1)
- SRC (SRC proto-oncogene, non-receptor tyrosine kinase)
- SRPK2 (SRSF protein kinase 2)
- STAT1 (signal transducer and activator of transcription 1)
- STAT3 (signal transducer and activator of transcription 3)
- STAU1 (staufen double-stranded RNA binding protein 1)
- STAU2 (staufen double-stranded RNA binding protein 2)
- SUMO1 (small ubiquitin like modifier 1)
- SUMO2 (small ubiquitin like modifier 2)
- TARS1 (threonyl-tRNA synthetase 1)
- TP53 (tumor protein p53)
- UBC (ubiquitin C)
- UBD (ubiquitin like modifier D)
- UBE2I (ubiquitin conjugating enzyme E2 I)
- VCAM1 (vascular cell adhesion molecule 1)
- VCP (valosin containing protein)
- WAS (WASP actin nucleation promoting factor)
- YWHAB (tyrosine 3-monooxygenase/tryptophan 5-monooxygenase activation protein beta)
- YWHAE (tyrosine 3-monooxygenase/tryptophan 5-monooxygenase activation protein epsilon)
- YWHAG (tyrosine 3-monooxygenase/tryptophan 5-monooxygenase activation protein gamma)
- YWHAH (tyrosine 3-monooxygenase/tryptophan 5-monooxygenase activation protein eta)
- YWHAQ (tyrosine 3-monooxygenase/tryptophan 5-monooxygenase activation protein theta)
- YWHAZ (tyrosine 3-monooxygenase/tryptophan 5-monooxygenase activation protein zeta)
